PAK2 (p21 (RAC1) activated kinase 2)
Homo sapiens, KEA3, The Kinase Library library

Content: substrates predicted from peptide-array kinase motifs

Predicted substrates (816):
STARD8, PPP1R12A, PIGB, RIPOR2, ERRFI1, PTPDC1, ELFN2, TICRR, SETMAR, PFN1, MYOZ3, CCDC120, FNBP1, CCNY, ZFYVE19, KNL1, FRMD4B, MAST1, CHERP, EPS8, PDE4A, ARHGAP21, MIDEAS, STAR, RPTOR,
CDK16, LMO7, SRBD1, ZNF638, RPL15, UBE2J1, ZCCHC17, KATNA1, ANK3, GJD2, TIGD1, RBM15, SYMPK, ZFHX3, SRSF8, TH, PDE4DIP, MAP9, SLC6A15, AVL9, RASAL3, FNIP1, CTR9, PIANP, TTN,
PYGB, TBX15, RARA, SNX1, MYD88, ARHGEF17, UNC45A, TP53BP2, ARHGAP11A, RIPK1, HERC1, PRPF40A, JMJD6, MS4A1, LIN9, AGAP2, PIK3C2B, KIF16B, CCNYL1, WDR81, HSP90AB1, NIFK, PLCG2, TESK2, TBC1D5,
PHF14, FHOD3, SRSF12, LRCH3, JMY, KSR2, OSBPL5, DENND2B, CDCA5, ARHGAP17, MLPH, DAPK3, FOSL2, MAP7D1, ZFP36L1, GPATCH8, LYAR, TRAK1, CASKIN1, TMEM94, WT1, LIMCH1, SLITRK4, IRS2, UBE2O,
PML, MYO9B, KCTD8, NXF1, RALA, TBC1D12, ARHGEF19, GP1BA, DOCK1, RAPGEF2, YWHAZ, PAWR, TERF2IP, HSD17B11, MUC17, PPP2R5D, PCNT, SF3B1, SF1, SLF2, SAPCD2, KIAA1217, DAGLA, ZNF561, MYO10,
PPM1H, CDC25A, PHF3, FAM110A, CARD11, SPATA13, MN1, CDK14, ARHGEF12, PANK2, RERE, PPP1R26, SCN7A, NCOR1, RASIP1, VTN, SART1, CHD1, RSF1, CFTR, PTPN13, INF2, SALL3, ZNF787, NFATC2,
ZNF512B, STON2, KCNJ2, PPFIA3, SGO2, DOCK8, RBM15B, SGPP1, RPL34, PPP1R11, INCENP, MYO1F, PRR5, DOT1L, CENPF, GTF3C1, RUNDC3A, UBE3A, GRID2IP, POLR1E, PRICKLE1, GABRB3, PKD2, BCL2L11, SEC23A,
PPP1R13B, ZNF609, CUX1, OSBPL6, TCF20, RSBN1, POU2F3, PARP10, TTC39B, ALPK3, S1PR1, PHC2, WWC3, SECISBP2L, NELFA, EPB41L4B, HP1BP3, PCLO, WDR26, SMCHD1, SCARF1, ALS2, GRIN1, DENND5B, RNF111,
KLHL3, ILDR1, CDC27, STK11, PARP8, BLVRA, PDE4B, KMT2A, PARD3, TRIM32, TSPYL2, QARS1, GTSE1, KIAA1671, NEO1, IRS1, BAZ2A, ASPM, GPR174, SLC27A3, MAP3K11, CEP170, MKNK2, PITPNM2, CASKIN2,
CLK3, NFATC4, SH2D3C, MAP4K2, TMEM217, CORO7, PNN, RIF1, PKP2, TMEM131, MEX3D, ATAD2, PLXDC2, NCAPH, MAP4K1, CTBP1, ZC3HAV1, VAV2, MYO7B, TENT2, FGD5, LIMK2, SYNC, GON4L, CTNNB1,
SP100, PTPRB, EHBP1L1, ULK2, HOXB4, NIN, PDE4D, FRYL, CNOT12, SHKBP1, ATF7-NPFF, BIVM, GAS2L1, GRK7, NCF1, THOC5, SRF, ZFC3H1, VANGL1, SPEG, RASSF1, HEATR3, BAHD1, EPSTI1, MYO18A,
SHTN1, NHS, CRYBG1, NCOR2, BAIAP2L2, SASH1, LARP1, HECTD1, SYNE4, EOMES, ARK2N, SACK1H, MAP3K7, LRRFIP1, CENPA, IRF2BP2, WDR62, SUCO, AURKB, KDM3B, TXNRD3, ARID4A, RAP1GAP, AKAP12, EI24,
AKAP13, CHKB, TGFB1I1, RGL1, EPB41L3, TOR4A, GTF3C2, REM2, ZNF518A, TTC7A, PFKFB2, GMIP, LLGL2, MTMR10, ZNF687, EPB41L2, ABHD15, ARHGEF2, PKD1, BOD1L1, SKI, LRPAP1, SPICE1, PRPF38B, FRS2,
MAP7D3, ARHGEF26, PELI1, MAST3, KIF2A, RBM34, PFAS, TPH1, DPP8, P2RY2, BAZ1A, PPIP5K2, POU5F1, IRF2BPL, ITGB1BP1, ASPHD1, PCNX1, PLEKHA3, RGL2, WNK4, ANKS1A, CDC42EP4, EDC3, SIPA1, POLR3C,
SLC8B1, MYO1E, DUSP11, KIF11, CDKN1A, RND3, BOK, CACNG2, FMNL3, ATRX, RAF1, PLEKHA6, PLIN5, CCDC9, MCUB, DMAP1, BRWD3, PDE3A, STARD13, PKP3, DOCK7, TBC1D30, PYGM, IQGAP2, EVI5,
PHLPP2, CDC25B, PHC3, PXN, NHSL3, CLDN23, HDAC6, LRRFIP2, ALKBH5, TNNI3, MED14, MISP3, SUPT16H, SLC66A2, PRKCA, MPIG6B, PLEKHG2, OBSCN, DENND4C, NES, CCDC86, SCAF11, RGS2, KCNN2, RYR2,
RNF157, PRICKLE2, CDK13, CASP9, BRCA1, FNBP1L, ESR1, RFFL, MYBPC3, GLCCI1, SAMSN1, NAA38, DENND2A, DDX23, MYBBP1A, STX18, EPB41, NOL8, LIMK1, NCOA6, POM121, DNTTIP1, KIF13B, NUMA1, ZNF106,
CCDC80, OSBPL10, SLA2, APOBEC3B, SNX2, ATXN1, PRKD2, KMT2B, CLK4, PLEKHA5, UBA1, ADD2, LURAP1, ADRB2, PIP5K1C, NF1, SRRM1, DCLRE1A, MTUS1, POM121C, RNF31, GLI3, SPAG9, EMSY, CARMIL1,
PLPP7, RANBP3, BCLAF1, CDK12, PYGL, PABIR1, KCTD15, NSF, SEPTIN1, TRPV4, SCYL2, CBX5, PLCL1, PTPN12, GRIP2, FBXO41, P4HA1, SLC14A2, LYL1, UBR1, KCNAB1, WDR44, GABRB1, GPR161, RPS6,
RAPGEF6, RRAD, DUOX1, DSP, KCNK3, HPS5, GPATCH2, SOX9, ZHX3, SNX3, TRIM3, SYT17, CGNL1, TJP3, CEP128, KCMF1, RIPOR1, STK24, SLC4A4, MAST2, PLIN1, CDCA2, FOXP4, HELLS, CCM2L,
KCNK9, ZNF562, AQP2, WASHC2C, POU3F2, SELENON, TP53RK, DENND4A, KIF7, FRMPD3, IL1A, NIBAN1, PPP1R10, ESR2, SLC9A3, SUN2, ASH1L, PDE4C, CLASP1, SYNE1, GOLGA3, TWIST1, SYNPO, DEPTOR, KCNJ16,
TP53BP1, USP7, STIM1, HEXD, UBR5, DSN1, GCOM1, DGKZ, DEPDC5, PRR14L, ZC3H13, FHIP1B, SRSF10, THEMIS2, SACK1G, RBM6, TRPC6, MEPCE, RHBDF2, STK11IP, GPR15, P3H3, PLK1, RBSN, SPTBN1,
PIMREG, LTF, TACSTD2, RASGRP2, JADE2, RREB1, SRRM2, PRKDC, CBARP, SMARCB1, ATF7, GRN, GRWD1, PRICKLE3, POU2F1, ATP2B2, SORBS2, GLI1, F2RL1, PREX1, CTDSPL2, RCSD1, ARHGAP39, CACNA1C, PAK4,
CRYBG3, DUSP16, PRKAG2, NET1, DOCK2, CDCA8, ACTL8, LAG3, ZRANB1, SHCBP1, TPH2, RARG, MYO5A, IMMT, CDKN1B, ERCC6, SLX9, ZC3H11B, ZC3H11A, MYH15, RACGAP1, SH3PXD2A, KCNJ13, DLC1, CCDC88A,
AKNA, ANKRD34B, ANKRD33B, SYNE2, PABIR2, ADRB1, GAB3, PRKD1, CRACD, PLEKHG3, BAG6, DDX20, NRIP1, DDA1, KAT6A, HEG1, BEGAIN, BRPF1, IER2, CDR2L, SETD1A, CHORDC1, TBX21, RTKN, DOCK5,
MICALL1, OTOP3, EIF4G1, HBP1, ARHGAP9, SIK2, TFE3, AICDA, CDK17, DENND2C, FMNL2, RASGRF1, CAPN15, PHETA1, MAP3K2, SHROOM3, EPS8L2, LEMD2, CAD, DMXL1, STIM2, KIF13A, ARHGEF11, PPP1R3A, NAV1,
TRA2A, EML3, SBSPON, PYGO2, WNK1, PKP1, GLI2, ARHGEF5, ATR, RGCC, YWHAG, DCAF10, ZFP91, CLK2, ATOSB, NGEF, DENND6A, AEBP2, IRAG1, FEZ2, SPN, PLXNB1, PLEC, CWC22, UVRAG,
KRTCAP3, CRACR2B, DGAT1, ARID4B, WASF2, CLOCK, MORC3, MYO3A, OXR1, ABLIM3, DTX2, ATP1A1, PPP1R12C, SETX, NELFE, CCDC88B, MITF, DNPEP, MKI67, PLEKHF2, PALM2AKAP2, AURKC, WRNIP1, TFEB, FIGNL1,
BCR, RAB11FIP1, TBXA2R, ARHGAP20, ARAP3, SUPT6H, PITPNM1, MICAL3, YWHAB, GAS7, FCHSD2, KCNH2, BAD, RNF19A, MAPKAP1, GUCA1B, PPHLN1, SNX12, RAB11FIP3, USP34, KAT5, ARHGAP23, ZNF318, CREBZF, HSD17B7,
SCAF1, PDE3B, PPP1R12B, CAAP1, CDC42BPA, POLR2M, DEF6, RBM8A, KCNAB2, PDE7B, USP13, KIF23, WASHC2A, KMT2D, FAM47A, OFD1, RGS10, DDX50, PCF11, ZNF337, SCAP, MSANTD4, SETD5, ARAP1, PROM2,
TUSC2, PDE1C, CCDC88C, KLC2, BORCS6, PLEK, CXCR5, CIT, KIF2C, PRDX5, PBRM1, RGS18, SNX17, GIT2, TRPS1, MCTP2, ZNF212, AKAP17A, LAMTOR4, NEK9, HUWE1, KIF4A, SETD2, MUC16, MARK4,
SACK1E, CDK11B, RNF223, SIAH1, WDR43, SON, WDR13, FAM53C, EVA1B, TANC2, BDP1, CDCA7, ULK1, MYBL1, ADD1, CHD8, CAMSAP2, ZBTB44, GABRB2, ATL2, CCR7, KIF14, TRA2B, PRR36, ABCA7,
GTF2I, ANKRD34A, SRSF2, DMXL2, PLN, HEPH, PRKD3, IL2RA, RASAL2, MYCT1, ORAI1, SH3RF1, KCNK2, CDK18, DLG5, MVD
